Organism: Arabidopsis thaliana
Source: Gene Ontology annotations
Aspect: biological process
Evidence codes: IEP expression pattern; IMP mutant phenotype

Genes annotated directly (11):
- EXO70E2 (exocyst subunit exo70 family protein E2): acts upstream of or within, IMP PMID:31548257
- GSL05 (glucan synthase-like 5): acts upstream of or within, IMP PMID:18790995
- AT5G64640 (Plant invertase/pectin methylesterase inhibitor superfamily): acts upstream of or within, IMP PMID:29284022
- AT5G15660 (F-box and associated interaction domains-containing protein): acts upstream of or within, IMP PMID:29284022
- RBOH F (respiratory burst oxidase protein F): acts upstream of or within, IMP PMID:18790995
- AT1G56140 (Leucine-rich repeat transmembrane protein kinase): involved in, IEP PMID:36582174
- EXO70B1 (exocyst subunit exo70 family protein B1): acts upstream of or within, IMP PMID:31548257
- EXO70E1 (exocyst subunit exo70 family protein E1): acts upstream of or within, IMP PMID:31548257
- AT1G47370 (Toll-Interleukin-Resistance (TIR) domain family protein): acts upstream of or within, IMP PMID:29284022
- NSL1 (MAC/Perforin domain-containing protein): acts upstream of or within, IMP PMID:16900325
- GSTU13 (glutathione S-transferase tau 13): acts upstream of or within, IMP PMID:29122987

Further genes annotated to more specific terms (15):
CAD1, CYP79B2, CYP79B3, CYP81F2, CYP83B1, EIN2, ETR1, FLS2, GSH1, MYB51, PEN2, PEN3, TSA1, UGT74B1, VTC2

GO term: defense response by callose deposition
Any process in which callose is transported to, and/or maintained in, a specific location during the defense response. Callose is a linear 1,3-beta-d-glucan formed from UDP-glucose and is found in certain plant cell walls.
Identifier: GO:0052542
Parent terms: is a defense response; is a response to carbohydrate; is a callose localization
Child terms with annotated genes: defense response by callose deposition in cell wall (16)
